# aggresome assembly

Organism: Bos taurus
Source: Gene Ontology annotations
Aspect: biological process
Evidence codes: IEA electronic annotation

The aggregation, arrangement and bonding together of a set of components to form an aggresome; requires the microtubule cytoskeleton and dynein.

Genes annotated directly (1):
- HDAC6 (histone deacetylase 6): involved in, IEA

Identifier: GO:0070842
Parent terms: is a inclusion body assembly
